GO term: urocanate hydratase activity
Species: Mus musculus
Database: Gene Ontology annotations
Description: Catalysis of the reaction: 4-imidazolone-5-propanoate + H+ = trans-urocanate + H2O.
Identifier: GO:0016153
Parent terms: is a hydro-lyase activity
Aspect: molecular function
Evidence codes: IBA biological aspect of ancestor; IEA electronic annotation; ISO sequence orthology

Genes annotated directly (1):
- Uroc1 (urocanase domain containing 1): enables, IEA; IBA; ISO
